GO term: thymidylate synthase activity
Species: Escherichia coli K-12
Database: Gene Ontology annotations
Description: Catalysis of the reaction: 5,10-methylenetetrahydrofolate + dUMP = 7,8-dihydrofolate + thymidylate.
Identifier: GO:0004799
Parent terms: is a 5,10-methylenetetrahydrofolate-dependent methyltransferase activity
Aspect: molecular function
Evidence codes: EXP inferred from experiment; IBA biological aspect of ancestor; IDA direct assay; IEA electronic annotation

Genes annotated directly (1):
- thyA (thymidylate synthase): enables, EXP PMID:2223754; EXP PMID:3286637; IDA PMID:42538; IDA PMID:6340111; 3 more
